Organism: Homo sapiens
Source: Harmonizome dataset DepMap CRISPR Gene Dependency
Set type: cell line
Association: gene-cell line associations by sensitivity of cell line to gene knockdown
Measurement: relative cell proliferation

Genes (190):
PLEK2, PLEKHG3, MAP3K2, CDH1, FERMT1, RNF121, TRIM11, CTNND1, TLK1, TJP1, EDC3, DOCK5, ITGA3, SRC, PRAMEF11, RNF114, EHF, PPIG, TCF7L2, ST3GAL6, TGFBR1, GLS, TNS4, TRAF7, CTNNA1,
ELMO3, FAM120A, SP3, CGN, RBM47, ASH1L, TMEM98, EOLA2, IRS1, MTX3, ACSM6, ZBTB7B, BCAR1, SP2, TM2D1, BHLHE22, IRF2BP2, F11R, KLF10, CTNNB1, MEF2D, TTC7A, CACNA2D2, DLG5, MTR,
OR5T1, PSENEN, PARD6B, SMPD4, RBIS, MORC4, SPINK13, RSU1, KDM3A, FGFR1OP2, IPO5, SLC9A2, CYB5R4, KLF3, RIC8A, OR5B12, HOXC12, PPME1, MPRIP, KCNK13, MOB3A, SEPTIN9, ESRP1, SP1, DND1,
SMURF2, DNAJC21, EML3, ZNF697, DRG2, MAPK7, OR4S1, GPRC5A, MED23, WASF2, ZFP91, TMEM201, SPTLC2, RBM18, NADK, KRT15, RIPK4, PAK4, POTEM, SHROOM4, SLK, ITGB1, C1orf198, NLGN2, PTPN21,
SLFN5, NANS, TP53BP2, SLC7A10, OR8I2, TGM1, CDC25B, PRR11, GNA13, KAT6A, CEP152, EPS8L2, JUNB, MAN1A2, HNF1B, TBC1D30, ZNF2, GSDMA, EDEM2, FCHO2, PPP1R14D, FOXM1, GNPNAT1, PPIL6, AFDN,
CSNK2A1, TEAD1, CYP2D6, DCHS2, EGFR, ACADM, BEND5, GML, OR4A5, ANKRD17, BCL2L11, EXOC2, SLC1A5, FKBPL, RAB34, VPS4B, KIF12, PRDM16, SLC7A1, TIPARP, ZNF577, PCDHB15, STT3A, ZNF627, PGM3,
BORCS6, CFAP263, UXS1, APH1A, ANAPC13, WFDC8, METTL25B, CERS2, ANO8, MGAT1, SDHA, RABIF, SNRK, SPTBN4, SLC7A5, SLC43A1, LCMT1, MAP1LC3B, RGS6, SNX15, PARVG, TGIF1, ACER1, PID1, RBM26,
POMGNT2, DLD, EBF4, CCNC, GPIHBP1, PHIP, STXBP2, PCNT, MAPK11, NFIC, NACA2, TMEM219, ARHGEF7, CD58, CEP85

Gene list: PANC0403
Pancreatic Adenocarcinoma cell line (Cancer Dependency Map)
Link: https://depmap.org/portal/cell_line/ACH-000235
